erythrose-4-phosphate dehydrogenase (NAD+) activity
Pseudomonas aeruginosa PAO1, Gene Ontology annotations

Catalysis of the reaction: D-erythrose 4-phosphate + H2O + NAD+ = 4-phospho-D-erythronate + 2 H+ + NADH.

Identifier: GO:0048001
Parent terms: is a oxidoreductase activity, acting on the aldehyde or oxo group of donors, NAD or NADP as acceptor
Aspect: molecular function
Evidence codes: IEA electronic annotation

Genes annotated directly (1):
- epd (D-erythrose 4-phosphate dehydrogenase): enables, IEA
